Organism: Sus scrofa
Source: Gene Ontology annotations
Aspect: biological process
Evidence codes: IEA electronic annotation

Genes annotated directly (1):
- SLC1A4 (solute carrier family 1 member 4): involved in, IEA

GO term: threonine transport
The directed movement of threonine, (2R*,3S*)-2-amino-3-hydroxybutanoic acid, into, out of or within a cell, or between cells, by means of some agent such as a transporter or pore.
Identifier: GO:0015826
Parent terms: is a neutral amino acid transport; is a carboxylic acid transport; is a nitrogen compound transport
